hsa-miR-632
Homo sapiens, Harmonizome dataset TargetScan Predicted Nonconserved microRNA Targets

microRNA 632. microRNAs (miRNAs) are short (20-24 nt) non-coding RNAs that are involved in post-transcriptional regulation of gene expression in multicellular organisms by affecting both the stability and translation of mRNAs. miRNAs are transcribed by RNA polymerase II as part of capped and polyadenylated primary transcripts (pri-miRNAs) that can be either protein-coding or non-coding. The primary transcript is cleaved by the Drosha ribonuclease III enzyme to produce an approximately 70-nt stem-loop precursor miRNA (pre-miRNA), which is further cleaved by the cytoplasmic Dicer ribonuclease to generate the mature miRNA and antisense miRNA star (miRNA*) products. The mature miRNA is incorporated into a RNA-induced silencing complex (RISC), which recognizes target mRNAs through imperfect base pairing with the miRNA and most commonly results in translational inhibition or destabilization of the target mRNA. The RefSeq represents the predicted microRNA stem-loop. [provided by RefSeq, Sep 2009] (NCBI Entrez Gene Database, 693217)

Link: http://www.targetscan.org/cgi-bin/targetscan/vert_70/targetscan.cgi?mirg=hsa-miR-632
Set type: microRNA
Association: target gene-microRNA associations predicted using nonconserved miRNA seed sequences
Measurement: association by computational motif search

Genes (407):
GGCT, SLC30A5, PMP22, PABPC1L2A, CNTNAP3B, MPV17L, AQP4, DCTN4, ZNF598, VCAN, SAXO1, NFATC1, ERVMER34-1, REST, GNPTG, TOMM6, UBE2Q2, HSP90AA1, TANK, PTPN13, UIMC1, TIGD6, ELP1, LYRM4, ABHD12,
H2AC4, MED8, KLF3, SLC6A15, PRRG1, LRRIQ3, BNIP5, USP25, BTBD7, ELMOD3, DENND4A, HILPDA, SCAMP4, ZNF552, RAPGEF6, DELEC1, ZNF382, RASA1, SPRYD7, SNPH, FAAH2, ZNF45, PKD1, ZC2HC1C, EIF3J,
GFRA2, ELF3, PSMD5, ABCA12, LDLRAP1, ANKLE2, NPHS2, NIPAL3, HHLA2, UTP6, PRKAB2, FOXF2, LOC389831, LUZP4, DNMBP, SERTAD2, CLDN18, S1PR3, WDR38, LIN9, ZNF576, LHPP, PLCXD2, CCDC121, AJUBA,
DHX40, TRMT13, ZNF195, BCL11A, GPS1, GPRIN3, ADAMTS8, TMEM169, RNF149, PPP1R17, BORCS8, NLGN4Y, MATCAP2, CABLES1, CCL4, RASL12, SLC26A4, PGBD1, LRRTM4, SULT1C2, AOC1, OAS2, SUCO, CMPK2, TGM4,
DNAJB3P, TFEC, FBXW11, SEMA4D, JMJD6, ARSG, GPR15LG, IFT57, ZNF518A, TXNL4B, GNAO1, AGO1, MX1, GRPEL1, HTRA3, AMER3, MEF2A, CACNA1A, TRAIP, MTMR10, CD164, TVP23C-CDRT4, USP28, PARP8, PRSS38,
ID1, TRIQK, FAM131B, CDS1, CDRT4, MCAM, FGF17, UBXN4, CEMIP, ZNF286A, TMEM267, IGFL3, SCN11A, AP2B1, NTM, PFAS, TRPM5, CTDSP2, SMR3B, HECW1, POU2AF1, MIS18BP1, LANCL1, KRT33B, AP1G1,
ABCG1, LRTM2, SHISA7, MTFP1, ACE2, ZNF286B, LMX1B, CAND1, THAP8, GPX8, KMT2C, ZNF800, LYRM7, ZNF100, DZIP3, XKR4, LGSN, CYTIP, PNPLA4, PER3, GPR155, MBLAC2, ADAMTS17, CASP14, SMPD1,
TAF6, MBOAT1, GABRB3, MAPK10, RCOR2, CLSPN, SKAP2, SLITRK5, MYOM2, NFATC2IP, MAPK14, SORBS1, TTC13, CHST3, RHBDL3, COIL, ANKFY1, FNIP1, MAML3, COLEC12, FBXO46, LYPLA1, IBTK, ARSA, ARL3,
SLC6A8, ZXDB, MTPN, PSIP1, ZNF324, PRKCQ, LRATD2, ASPHD2, ST13, ZNF208, FGF5, PCSK9, TRABD, PPP1R3G, KL, IFITM10, PKD1L1, C8A, RNF125, ITGA9, FAM81A, ZNF569, ROR1, POLD3, BCL2L11,
CYTH4, SFRP4, GLYATL1, CCL22, CCDC62, ZNF805, CYB5R2, KCNJ9, GPLD1, HDAC2, IL1A, ORAI2, SLC5A7, SLC39A1, ZNF175, FNBP1L, SIGLEC15, UBR5, ZNF488, MGAT5B, METTL9, RBM15B, AKTIP, GORAB, PAK1IP1,
WDFY2, MXRA5, KCNV2, ATP8B4, KLHL26, TAS2R13, POP5, CDCA7, TMEM252, LYLDT1, CDC42EP3, PLN, SLC36A2, ALPL, GASK1B, CRH, CIDEB, RRH, LEPROTL1, FARP2, PLAC8, DNAL1, NUP50, LACC1, LAPTM4B,
RILPL1, SALL4, PDZD2, LRRFIP1, APOL2, DCAF17, CRELD1, SNX10, PDCD6, SH3RF1, FAN1, TPRX1, MRPS2, CSNK2A1, CCL18, ZNF823, NOTCH4, SEPTIN8, TUT7, RABEP1, C11orf21, ULBP1, GCFC2, NFX1, ANK2,
REXO2, MASP1, GPR26, TMEM179B, PHF19, HOXD13, PDK2, NSG1, ALKAL2, POF1B, LINC02897, ARHGAP11A, ADAM10, PDZD9, ERLIN2, TTC39C, HYAL1, PLGLB2, SLC38A4, PPM1A, ZNF514, PLGLB1, BAZ2B, GSTM3, MUCL3,
KPNA3, NAALAD2, ARF4, PTCD2, IGF1, PEX5, DEFB106A, DEFB106B, HNRNPH3, TYW3, LBR, ADK, RAB8B, KDM8, TRIM54, RSPO1, DCANP1, CERS1, PLA2G4D, ANKRD30A, C12orf76, NMB, PRMT3, PSG5, PSG3,
CERCAM, DNAH5, GLI3, RIBC1, YTHDF1, MRPL42, C5orf52, CR1, ZNF337, ZDHHC13, COL19A1, DNPEP, FAM219B, SEPSECS, TMEM138, RPS24, IL20RB, CLPB, CD160, TRDN, CACYBP, EPHA3, ZYG11A, SLC24A1, SUMF2,
KMO, ATP12A, BDP1, GABRA2, ZBED1, TMTC2, CDIN1, LOC81691, ITCH, CAV2, SLC7A5, LIN54, LETMD1, LRRC27, MICOS10, CEACAM8, MYCT1, KRTAP4-9, DOLK, PLPP6, UBXN10, IL12B, HSD17B12, SLC25A36, GALNT4,
BORCS5, MTERF4, S100B, INCENP, USP46, NLGN3, POC1B-GALNT4
